HDL LEVELS X THIAZIDE OR THIAZIDE-LIKE DIURETICS USE INTERACTION
Homo sapiens, Enrichr library GWAS Catalog 2025

Set type: genes mapped to variants associated with a trait
Resource: https://www.ebi.ac.uk/gwas

Genes (10):
- ATXN3 (ataxin 3)
- FBLN5 (fibulin 5)
- GPR21 (G protein-coupled receptor 21)
- GRIK1 (glutamate ionotropic receptor kainate type subunit 1)
- MACROD2 (mono-ADP ribosylhydrolase 2)
- NFIB (nuclear factor I B)
- PCDH20 (protocadherin 20)
- RABGAP1 (RAB GTPase activating protein 1)
- STRBP (spermatid perinuclear RNA binding protein)
- TRIP11 (thyroid hormone receptor interactor 11)
